Pulmonary Veno-Occlusive Disease (Disorder)
Homo sapiens, Harmonizome dataset DisGeNET Gene-Disease Associations

Link: https://www.disgenet.org/browser/0/1/0/C0034091
Set type: disease
Association: gene-disease associations curated from genetic association studies
Measurement: genetic association by data aggregation from genome-wide association and other genetic association studies

Genes (11):
- ACVRL1 (activin A receptor like type 1)
- APLNR (apelin receptor)
- BMPR2 (bone morphogenetic protein receptor type 2)
- CHDH (choline dehydrogenase)
- CPB1 (carboxypeptidase B1)
- EIF2AK4 (eukaryotic translation initiation factor 2 alpha kinase 4)
- ENG (endoglin)
- ERG (ETS transcription factor ERG)
- HTR2B (5-hydroxytryptamine receptor 2B)
- KCNK3 (potassium two pore domain channel subfamily K member 3)
- SLC6A4 (solute carrier family 6 member 4)
